CCR2 (Homo sapiens): relations recorded in curated interaction databases

CCR2 interacts with APP (IntAct/BioGRID) [PMID 28298427]; ARL6IP5 (IntAct/BioGRID) [PMID 28298427]; ARRB1 (HPRD) [PMID 9501202]; ATP2B1 (IntAct/BioGRID) [PMID 28298427]; B3GAT3 (IntAct/BioGRID) [PMID 28298427]; BLOC1S6 (IntAct/BioGRID) [PMID 28298427]; CACYBP (IntAct/BioGRID) [PMID 28298427]; CCL11 (HPRD) [PMID 11264152]; CCL13 (DIP/HPRD) [PMID 9195948, 12149192]; CCL16 (DIP/HPRD) [PMID 11470772]; CCL2 (IntAct/DIP/HPRD) [PMID 8530354, 9115216, 9169459, 9312096, 9336350, 10488147 and 4 more]; CCL7 (DIP/HPRD) [PMID 8530354, 9195948, 9312096, 9336350]; CCL8 (DIP/HPRD) [PMID 9115216, 9195948]; CCR5 (HPRD) [PMID 11350939]; CD59 (IntAct/BioGRID) [PMID 28298427]; CD81 (IntAct/BioGRID) [PMID 28298427]; CDIP1 (IntAct/BioGRID) [PMID 28298427]; CLPTM1 (IntAct/BioGRID) [PMID 28298427]; DMWD (IntAct/BioGRID) [PMID 28298427]; EMC10 (IntAct/BioGRID) [PMID 28298427]; ERGIC3 (IntAct/BioGRID) [PMID 28298427]; GOT1 (IntAct/BioGRID) [PMID 28298427]; GPR161 (IntAct/BioGRID) [PMID 28298427]; GRK2 (HPRD) [PMID 9501202]; HERPUD1 (IntAct/BioGRID) [PMID 28298427].
CCR2 interacts with HMOX2 (IntAct/BioGRID) [PMID 28298427]; JAK2 (HPRD) [PMID 9670957]; JPH3 (IntAct/BioGRID) [PMID 28298427]; MET (IntAct) [PMID 35405500]; NDFIP1 (IntAct/BioGRID) [PMID 28298427]; NOTCH2 (IntAct/BioGRID) [PMID 28298427]; NTNG2 (IntAct/BioGRID) [PMID 28298427]; NUP85 (IntAct) [PMID 25283965]; PCMT1 (IntAct/BioGRID) [PMID 28298427]; PLLP (IntAct/BioGRID) [PMID 28298427]; POTEE (IntAct/BioGRID) [PMID 28514442, 33961781]; PTPN9 (IntAct/BioGRID) [PMID 28298427]; RGR (IntAct/BioGRID) [PMID 28298427]; RHOG (IntAct/BioGRID) [PMID 28298427]; RTN3 (IntAct/BioGRID) [PMID 28298427]; S1PR5 (IntAct/BioGRID) [PMID 28298427]; SCG5 (IntAct/BioGRID) [PMID 28298427]; SLC2A1 (IntAct/BioGRID) [PMID 28298427]; SLC41A3 (IntAct/BioGRID) [PMID 28298427]; SRC (IntAct) [PMID 35405500]; SRSF5 (IntAct/BioGRID) [PMID 28298427]; SUMO1 (IntAct/BioGRID) [PMID 28298427]; SVOP (IntAct/BioGRID) [PMID 28298427]; TECPR2 (IntAct/BioGRID) [PMID 28298427]; TMEM161A (IntAct/BioGRID) [PMID 28298427].
CCR2 interacts with TMEM199 (IntAct/BioGRID) [PMID 28298427]; TMEM63A (IntAct/BioGRID) [PMID 28298427]; TPST1 (HPRD) [PMID 17558413]; TPST2 (HPRD) [PMID 17558413]; TSPAN7 (IntAct/BioGRID) [PMID 28298427]; WLS (IntAct/BioGRID) [PMID 28298427].